Organism: Pseudomonas aeruginosa PAO1
Source: Gene Ontology annotations
Aspect: biological process
Evidence codes: IBA biological aspect of ancestor; IEA electronic annotation

Genes annotated directly (2):
- lgt (prolipoprotein diacylglyceryl transferase): involved in, IEA; IBA
- lnt (apolipoprotein N-acyltransferase): involved in, IEA; IBA

GO term: lipoprotein biosynthetic process
The chemical reactions and pathways resulting in the formation of any conjugated, water-soluble protein in which the covalently attached nonprotein group consists of a lipid or lipids.
Identifier: GO:0042158
Synonyms: lipoprotein anabolism; lipoprotein biosynthesis; lipoprotein formation; lipoprotein synthesis
Parent terms: is a macromolecule biosynthetic process; is a lipoprotein metabolic process
